# Fur-1 iModulon

Organism: Staphylococcus aureus USA300
Source: iModulonDB, dataset staph_precise165
Method: independent component analysis of an RNA expression compendium
Expression variance explained: 2.39%

Member genes:
- sirC (USA300HOU_RS00590): iron ABC transporter permease [Inorganic ion transport and metabolism]
- sirB (USA300HOU_RS00595): siderophore ABC transporter permease [Inorganic ion transport and metabolism]
- sirA (USA300HOU_RS00600): iron ABC transporter substrate-binding protein [Inorganic ion transport and metabolism]
- sbnA (USA300HOU_RS00605): siderophore biosynthesis protein SbnA [Amino acid transport and metabolism]
- arcB (USA300HOU_RS00610): 2,3-diaminopropionate biosynthesis protein SbnB [Amino acid transport and metabolism]
- sbnC (USA300HOU_RS00615): siderophore biosynthesis protein SbnC [Secondary metabolites biosynthesis, transport, and catabolism]
- mdtG (USA300HOU_RS00620): MFS transporter [Carbohydrate transport and metabolism]
- iucA (USA300HOU_RS00625): siderophore biosynthesis protein SbnE [Secondary metabolites biosynthesis, transport, and catabolism]
- iucC (USA300HOU_RS00630): siderophore biosynthesis protein SbnF [Secondary metabolites biosynthesis, transport, and catabolism]
- sbnG (USA300HOU_RS00635): siderophore biosynthesis protein SbnG [Carbohydrate transport and metabolism]
- sbnH (USA300HOU_RS00640): diaminopimelate decarboxylase [Amino acid transport and metabolism]
- sbnI (USA300HOU_RS00645): siderophore biosynthesis protein SbnI [Transcription]
- isdI (USA300HOU_RS00880): monooxygenase IsdI [Energy production and conversion]
- USA300HOU_RS00885: hypothetical protein [Function unknown]
- USA300HOU_RS01390: SAM-dependent methyltransferase [Secondary metabolites biosynthesis, transport, and catabolism]
- USA300HOU_RS01435: MFS transporter [Inorganic ion transport and metabolism]
- fhuC (USA300HOU_RS03500): iron-dicitrate ABC transporter ATP-binding protein [Inorganic ion transport and metabolism]
- fhuB (USA300HOU_RS03505): ferrichrome ABC transporter permease [Inorganic ion transport and metabolism]
- fhuG (USA300HOU_RS03510): iron ABC transporter permease [Inorganic ion transport and metabolism]
- ceuB (USA300HOU_RS03970): iron ABC transporter permease [Inorganic ion transport and metabolism]
- ceuC (USA300HOU_RS03975): iron ABC transporter permease [Inorganic ion transport and metabolism]
- yclP (USA300HOU_RS03980): iron ABC transporter ATP-binding protein [Inorganic ion transport and metabolism]
- fetB (USA300HOU_RS03985): hypothetical protein [Inorganic ion transport and metabolism]
- USA300HOU_RS04360: nitroreductase [Energy production and conversion]
- USA300HOU_RS05640: iron-regulated surface determinant protein B
- isdA (USA300HOU_RS05645): iron-regulated surface determinant protein A [Cell wall/membrane/envelope biogenesis]
- isdC (USA300HOU_RS05650): iron-regulated surface determinant protein C [Cell wall/membrane/envelope biogenesis]
- USA300HOU_RS05655: hypothetical protein
- isdE (USA300HOU_RS05660): heme uptake system protein IsdE [Inorganic ion transport and metabolism]
- isdF (USA300HOU_RS05665): hemin ABC transporter permease [Inorganic ion transport and metabolism]
- srtB (USA300HOU_RS05670): SrtB family sortase [Function unknown]
- isdG (USA300HOU_RS05675): monooxygenase IsdI [Function unknown]
- USA300HOU_RS05680: hypothetical protein
- USA300HOU_RS07235: IS200/IS605 family transposase [Replication, recombination and repair]
- ftnA (USA300HOU_RS10275): non-heme ferritin [Inorganic ion transport and metabolism]
- tcmP (USA300HOU_RS10885): hypothetical protein [Secondary metabolites biosynthesis, transport, and catabolism]
- fhud1 (USA300HOU_RS10890): ferrichrome-binding protein FhuD [Inorganic ion transport and metabolism]
- USA300HOU_RS11775: iron-dicitrate ABC transporter permease [Inorganic ion transport and metabolism]
- USA300HOU_RS11780: siderophore ABC transporter permease [Inorganic ion transport and metabolism]
- fecB (USA300HOU_RS11785): ABC transporter substrate-binding protein [Inorganic ion transport and metabolism]
- USA300HOU_RS11795: alanine racemase [Amino acid transport and metabolism]
- USA300HOU_RS11800: siderophore synthetase [Secondary metabolites biosynthesis, transport, and catabolism]
- prop11 (USA300HOU_RS11805): MFS transporter [Carbohydrate transport and metabolism]
- fhuD (USA300HOU_RS12365): ferrichrome ABC transporter substrate-binding protein [Inorganic ion transport and metabolism]
- attT (USA300HOU_RS12830): N-acetyltransferase [Function unknown]
- trxB (USA300HOU_RS12835): ferredoxin--NADP(+) reductase [Energy production and conversion]
- USA300HOU_RS13155: multidrug ABC transporter permease [Defense mechanisms]
- USA300HOU_RS13350: MFS transporter [Carbohydrate transport and metabolism]
- opp-1F (USA300HOU_RS13355): ABC transporter ATP-binding protein [Amino acid transport and metabolism]
- opp-1D (USA300HOU_RS13360): ABC transporter ATP-binding protein [Amino acid transport and metabolism]
- nikC (USA300HOU_RS13365): nickel ABC transporter permease [Inorganic ion transport and metabolism]
- opp-1B (USA300HOU_RS13370): peptide ABC transporter permease [Inorganic ion transport and metabolism]
- nikA (USA300HOU_RS13375): nickel ABC transporter, nickel/metallophore periplasmic binding protein [Amino acid transport and metabolism]
- USA300HOU_RS13380: hypothetical protein [Function unknown]
- USA300HOU_RS13385: hypothetical protein
- dapF (USA300HOU_RS13390): diaminopimelate epimerase [Amino acid transport and metabolism]
- feoA (USA300HOU_RS13845): ferrous iron transporter A [Inorganic ion transport and metabolism]

Regulator: Fur
Function: Misc. Metabolism
Category: regulatory
Overlap with the known regulon: precision 65%, recall 79%
